# TP53RK

Organism: Homo sapiens
Source: miEAA, miRTarBase mature

microRNAs (13):
- hsa-miR-1277-5p
- hsa-miR-196a-5p
- hsa-miR-345-3p
- hsa-miR-3913-3p
- hsa-miR-4311
- hsa-miR-4725-5p
- hsa-miR-4766-5p
- hsa-miR-489-3p
- hsa-miR-505-5p
- hsa-miR-514a-3p
- hsa-miR-514b-3p
- hsa-miR-539-5p
- hsa-miR-630
